Set: TMEM27
Species: Homo sapiens
Database: Harmonizome dataset Pathway Commons Protein-Protein Interactions
Description: transmembrane protein 27. This gene encodes a type 1 transmembrane protein that is important for trafficking amino acid transporters to the apical brush border of proximal tubules. The encoded protein binds to amino acid transporters and regulates their expression on the plasma membrane. It also plays a role in controlling insulin exocytosis by regulating formation of the SNARE (soluble N-ethylmaleimide-sensitive-factor attachment protein receptor) complex in pancreatic beta cells. The extracellular domain of the encoded protein may be cleaved and shed from the plasma membrane specifically in pancreatic beta cells. [provided by RefSeq, Jun 2013] (NCBI Entrez Gene Database, 57393)
Link: http://www.ncbi.nlm.nih.gov/gene/57393
Set type: interacting protein
Association: protein-protein associations from low-throughput or high-throughput protein-protein interaction data
Measurement: association by data aggregation

Genes (1):
- RBM18 (RNA binding motif protein 18)
